# TFAP2E (transcription factor AP-2 epsilon)

Organism: Homo sapiens
Source: ChEA3 tissue library, colon
Content: genes co-expressed with the factor in samples of this tissue

Co-expressed genes (300):
CATSPER3, TMEM151A, NTN5, ART5, SYN2, XAB2, PACSIN1, EPX, CCDC124, YBX3, SYTL3, SLC25A6P4, CCDC154, GNB3, CHURC1-FNTB, TMEM39B, ZNF385B, DNAAF3, LHX2, ATP2A1, KLHDC4, CTD-2616J11.11, LRFN1, CD46P1, ALG1L10P,
RASGEF1C, NSMCE1, AC019129.1, TBCAP1, RP11-736I10.2, HNRNPA1P23, GRIN2C, OR7E29P, PPP1R1C, FBXL16, TERF2, SLC10A4, RP11-92C4.4, MAGEB2, ANP32B, TRAV3, KHSRPP1, GTSF1, SAFB, RP11-671E7.1, MTCO2P27, SUMO2P10, CUEDC2, RPL7P2, FKBP1AP3,
SAXO4, AC011753.6, RP11-709P2.1, RP11-552E4.5, PDCL3P1, GAPDHP36, ENSAP3, NUTF2P4, RP11-398J16.1, RP11-112N19.1, NKX2-8, RPS7P9, RP1-249H1.3, PTPN2P2, RP11-395A23.1, RPSAP55, RPL31P7, S100A11P2, SHISA8, YPEL5P3, OR7E15P, AC009362.2, TMED10P2, AC108039.3, RP11-812E19.10,
RP11-159D12.5, RPL35P8, RP11-344N17.12, KRABD5P1, GLTPP1, VDAC1P3, AC004938.5, RP11-166B14.1, AC002985.3, CTD-2571L23.9, MRRFP1, AKR1C6P, ARPC4-TTLL3, RGS6, USP39, RP11-169K17.2, RPL12P23, MTND2P8, ELFN2, ARL14EPL, ASIP, SNAPC4, AC007618.3, BTF3P10, RP5-1132H15.2,
RBAK-RBAKDN, ARHGEF19, RAB3IL1, WBP1LP2, SPDYE4, PDRG1, RP11-14C10.2, SUMO1P4, RP11-529J17.3, AP000357.4, RP11-348H3.2, AKAP12, RP11-366M4.2, SCN4A, AC019050.1, KRI1, MAP7D1, RPSAP13, PABIR2, IGHV3OR16-7, NIFKP2, AP3S1, RP11-344H11.5, MAGEA2, CNTROB,
CTD-2290P7.1, STIMATE-MUSTN1, AKR1C5P, GPAT2, SNRPD2, CABCOCO1, GP1BA, RPL35AP3, PHB1P18, RNPS1P1, H2BP6, NUP85, NKX1-2, BX255923.2, RASGEF1A, HBE1, RAB11AP1, HMGN1P28, M1AP, RP11-335F8.2, RP11-526D8.11, GMPR, RPL35P6, FERP1, MTND2P13,
ANKRD19P, CSAG3, CST6, IRX6, KCNH3, BCORL1, LMX1B, PYCR2, FTSJ3, TNNT1, TNNT3, RP11-430C1.2, DRC1, MRAP, KLHL17, BCLAF1P2, PPRC1, MTND5P16, SAE1, CILP2, PDP1, RP11-549L6.2, RP11-169K16.8, INTS9, SMARCE1P2,
RP11-12D5.5, ACTR5, TRBV12-3, PPIAL4D, RTBDN, RP11-543P15.1, PES1, LDB1, TRIM28, RP11-430L17.1, RP1-121G13.3, SFTPD, MYL2, KCNJ12, TAF1A, CTF1, GSTM3P1, NCAPH2, RP1-85D24.1, RPS16, DIRAS1, KRTAP2-5P, UBE2O, CTU2, CHD5,
MTCYBP12, SLC35F3, AOC2, RP11-497J7.2, RP11-274J2.1, RP11-40G16.1, ABHD10, PNLIPRP3, TRAPPC2L, NPW, KCNK13, TRAV12-3, ANGPTL5, PMS2P10, CTD-2510F5.6, CTD-2026G22.1, AC026954.6, DAQB-143M3.10, MRPL35P4, RP11-15K19.2, GABRQ, SLN, TFIP11, RP3-369A17.6, OSBP2,
CDC27P2, YRDC, IRX4, PLAC8L1, RP11-182N22.7, MAGEA3, RP11-383G6.4, CUTC, RAET1G, GABRD, FXYD6-FXYD2, RP11-641C17.1, EIF1AD, POLRMT, GKAP1, TRMT61B, LRRC9, RPL19P20, RP11-395C3.1, RBMXL2, ZIC2, STMN3, FANCE, FBXO41, PRH1,
ZNF833P, DHX34, CIDEA, RP1-21O18.3, BOP1, NRG2, OTX1, HOXC9, EIF5B, RAC3, TRAV4, RP11-794C22.2, PDCL3P7, RP11-346D6.4, ALYREF, RP11-21I4.3, CPNE7, GLYAT, SIRT4, NUBP2, FTH1P22, RECQL4, MYO5BP1, GUCA1B, NALF2,
RABEPK, RAP1A, RP11-793H13.10, NOC2L, CPA4, RTN4RL2, HS3ST1, RP11-281P11.1, RRP36, KRTAP2-4, ENOX1, RBP7, PNPLA5, JMJD6, RP11-267M23.6, PSPC1P2, SF3B2, TRA2A, TUBB8P9, CTC-398G3.2, ZNF34, DPH2, CTC-457E21.5, WNT10B, KCNQ2
